Organism: Danio rerio
Source: Alliance of Genome Resources disease annotations
Evidence codes: IEA electronic annotation

Associated genes (2):
- col11a1a (collagen, type XI, alpha 1a): implicated via orthology, IEA based on COL11A1 (Hsa)
- col11a1b (collagen, type XI, alpha 1b): implicated via orthology, IEA based on COL11A1 (Hsa)

Disease: autosomal dominant nonsyndromic deafness 37
An autosomal dominant nonsyndromic deafness that has material basis in heterozygous mutation in the COL11A1 gene on chromosome 1p21.1.
Identifier: DOID:0070601
Synonyms: autosomal dominant deafness 37; DFNA37; HEARING LOSS, AUTOSOMAL DOMINANT 37
Parent terms: is a autosomal dominant nonsyndromic deafness
